Gene set: Loss of Function of SMAD2/3 in Cancer
Species: Homo sapiens
Database: Harmonizome dataset Reactome Pathways 2014
Link: http://www.reactome.org/PathwayBrowser/#/R-HSA-3304349
Set type: pathway

Genes (70):
ARHGEF18 BAMBI CBL CCNC CCNT1 CCNT2 CDK8 CDK9 CDKN2B CGN E2F4 E2F5 F11R FKBP1A FURIN HDAC1 JUNB MEN1 MTMR4 MYC NCOR1 NCOR2 NEDD4L NEDD8 PARD3
PARD6A PARP1 PMEPA1 PPM1A PPP1CA PPP1CB PPP1CC PPP1R15A PRKCZ RBL1 RHOA RNF111 RPS27A SERPINE1 SKI SKIL SMAD2 SMAD3 SMAD4 SMAD7 SMURF1 SMURF2 SP1 STRAP STUB1
TFDP1 TFDP2 TGFB1 TGFBR1 TGFBR2 TGIF1 TGIF2 TRIM33 UBA52 UBB UBC UBE2D1 UBE2D3 UBE2M UCHL5 USP15 USP9X WWTR1 XPO1 ZFYVE9
